# embryonic/larval hemolymph

Organism: Drosophila melanogaster
Source: Alliance of Genome Resources curated wild-type expression

Hemolymph of the embryonic/larval circulatory system.

Genes expressed here (29):
- CG15293 (uncharacterized protein): (larval stage, mass spec) PMID:15062105
- CecA1 (Cecropin A1): (third instar larval stage, mass spec) PMID:16291998; (third instar larval stage, mass spec) PMID:16510152
- Nplp2 (Neuropeptide-like precursor 2): (third instar larval stage, mass spec) PMID:16291998; (third instar larval stage, mass spec) PMID:16510152
- CecB (Cecropin B): (third instar larval stage, mass spec) PMID:16291998; (third instar larval stage, mass spec) PMID:16510152
- Def (Defensin): (third instar larval stage, mass spec) PMID:16510152; (third instar larval stage, mass spec) PMID:16291998
- BaraA1 (Baramicin A1): (third instar larval stage, mass spec) PMID:16291998
- eEF1alpha1 (eukaryotic translation elongation factor 1 alpha 1): (larval stage, mass spec) PMID:15062105
- Fbp1 (Fat body protein 1): (larval stage, mass spec) PMID:15062105
- apolpp (apolipophorin): (larval stage, mass spec) PMID:15062105; (wandering third instar larval stage, immunohistochemistry) PMID:22844248
- CecA2 (Cecropin A2): (third instar larval stage, mass spec) PMID:16291998; (third instar larval stage, mass spec) PMID:16510152
- Lsp1gamma (Larval serum protein 1 gamma): (larval stage, mass spec) PMID:15062105
- DptB (Diptericin B): (third instar larval stage, mass spec) PMID:16510152; (third instar larval stage, mass spec) PMID:16291998
- Apoltp (Apolipoprotein lipid transfer particle): (wandering third instar larval stage, immunohistochemistry) PMID:22844248
- Hml (Hemolectin): (larval stage, mass spec) PMID:15062105
- Dso1 (Daisho1): (third instar larval stage, mass spec) PMID:16291998; (third instar larval stage, mass spec) PMID:16510152
- CecC (Cecropin C): (third instar larval stage, mass spec) PMID:16291998; (third instar larval stage, mass spec) PMID:16510152
- edin (elevated during infection): (third instar larval stage, mass spec) PMID:16510152
- AttA (Attacin-A): (third instar larval stage, mass spec) PMID:16291998; (third instar larval stage, mass spec) PMID:16510152
- CG34227 (uncharacterized protein): (third instar larval stage, mass spec) PMID:16291998; (third instar larval stage, mass spec) PMID:16510152
- cv-d (crossveinless d): (wandering third instar larval stage, immunohistochemistry) PMID:22844248
- fon (fondue): (larval stage, mass spec) PMID:15062105
- Sdr (Secreted decoy of InR): (wandering third instar larval stage, western) PMID:23307869
- AttC (Attacin-C): (third instar larval stage, mass spec) PMID:16291998; (third instar larval stage, mass spec) PMID:16510152
- BaraA2 (Baramicin A2): (third instar larval stage, mass spec) PMID:16291998; (third instar larval stage, mass spec) PMID:16510152
- Act5C (Actin 5C): (third instar larval stage, mass spec) PMID:16510152
- AttB (Attacin-B): (third instar larval stage, mass spec) PMID:16510152; (third instar larval stage, mass spec) PMID:16291998
- Tig (Tiggrin): (larval stage, mass spec) PMID:15062105
- PPO2 (Prophenoloxidase 2): (larval stage, western) PMID:19141111; (larval stage, mass spec) PMID:15062105
- Idgf2 (Imaginal disc growth factor 2): (third instar larval stage, western) PMID:28230183

Identifier: FBbt:00001683
Synonyms: embryonic/larval haemolymph; larval haemolymph; larval hemolymph
Parent terms: is a hemolymph; part of larval circulatory system
